positive regulation of lysosomal membrane permeability
Macaca mulatta, Gene Ontology annotations

Any process that increases the frequency, rate or extent of the passage or uptake of molecules by the lysosomal membrane.

Identifier: GO:0097214
Synonyms: positive regulation of lysosome membrane permeability
Parent terms: is a regulation of lysosomal membrane permeability; is a positive regulation of membrane permeability
Aspect: biological process
Evidence codes: IEA electronic annotation

Genes annotated directly (1):
- LAPTM5 (lysosomal protein transmembrane 5): involved in, IEA
